# gyrate atrophy

Organism: Saccharomyces cerevisiae S288C
Source: Alliance of Genome Resources disease annotations
Evidence codes: IEA electronic annotation; ISS sequence or structural similarity

Progressive, autosomal recessive, diffuse atrophy of the choroid, pigment epithelium, and sensory retina that begins in childhood.

Associated genes (1):
- CAR2 (ornithine-oxo-acid transaminase): implicated via orthology, IEA based on OAT (Hsa), Oat (Mmu) | implicated, ISS based on OAT (Hsa) PMID:23076989; ISS based on OAT (Hsa) PMID:8281144

Identifier: DOID:1415
Synonyms: GACR; gyrate atrophy of choroid and retina; Gyrate Atrophy of Choroid and Retina with Pyridoxine-Responsive Ornithinemia; gyrate atrophy of the choroid and/or retina; Gyrate Atrophy of the Choroid and Retina; gyrate atrophy of the retina
Parent terms: is a choroid disease; is a Hereditary Eye Diseases
